Organism: Homo sapiens
Source: Human Protein Atlas

Genes (492):
- ACO2: (tissue enhanced, 650.0 nTPM)
- SCHIP1: (group enriched, 86.3 nTPM)
- STBD1: (tissue enhanced, 144.4 nTPM)
- DIRAS1: (tissue enhanced, 48.4 nTPM)
- LOC112694756: (tissue enriched, 96.7 nTPM)
- THBS4 (thrombospondin 4): (tissue enhanced, 200.5 nTPM)
- MSTN: (group enriched, 14.3 nTPM)
- CLTCL1: (group enriched, 57.3 nTPM)
- ITGB1BP2: (tissue enhanced, 49.5 nTPM)
- KLHL31: (tissue enhanced, 32.6 nTPM)
- KBTBD12: (tissue enhanced, 24.1 nTPM)
- AFG3L2: (tissue enhanced, 92.6 nTPM)
- ADSS1 (adenylosuccinate synthase 1): (group enriched, 569.7 nTPM)
- ASB10: (tissue enhanced, 13.3 nTPM)
- MYOM3: (group enriched, 238.9 nTPM)
- MYOM1 (myomesin 1): (group enriched, 399.9 nTPM)
- UCP3: (group enriched, 245.8 nTPM)
- ACHE (acetylcholinesterase (Yt blood group)): (group enriched, 44.9 nTPM)
- FGF13: (tissue enhanced, 41.3 nTPM)
- CKM: (group enriched, 24326.4 nTPM)
- LMOD3: (tissue enhanced, 213.1 nTPM)
- SEC14L5: (group enriched, 10.2 nTPM)
- MYO18B: (tissue enhanced, 51.9 nTPM)
- COX5A: (tissue enhanced, 1618.5 nTPM)
- CORO6: (group enriched, 180.0 nTPM)
- UQCRC1: (tissue enhanced, 825.7 nTPM)
- PLAAT1: (group enriched, 41.6 nTPM)
- SLC29A2: (group enriched, 44.1 nTPM)
- MCU: (tissue enhanced, 51.2 nTPM)
- MYL2: (group enriched, 18492.7 nTPM)
- FKBP3: (tissue enhanced, 347.3 nTPM)
- FEM1A (fem-1 homolog A): (group enriched, 113.3 nTPM)
- NDUFA12: (tissue enhanced, 528.2 nTPM)
- RYR3: (tissue enhanced, 41.1 nTPM)
- NEURL1: (tissue enhanced, 55.8 nTPM)
- NEB: (group enriched, 2198.5 nTPM)
- GATD3: (tissue enhanced, 357.4 nTPM)
- HJV (hemojuvelin BMP co-receptor): (group enriched, 271.9 nTPM)
- SMPX: (group enriched, 1025.1 nTPM)
- BZW2: (tissue enhanced, 241.7 nTPM)
- MTLN: (group enriched, 262.1 nTPM)
- KCNA7: (group enriched, 19.2 nTPM)
- TRIM7: (tissue enhanced, 47.8 nTPM)
- ATP2A1: (group enriched, 2988.7 nTPM)
- ASB2: (tissue enhanced, 147.3 nTPM)
- TXLNB: (group enriched, 176.6 nTPM)
- RCAN2: (tissue enhanced, 168.2 nTPM)
- AGL: (group enriched, 198.0 nTPM)
- APOL5: (tissue enhanced, 1.9 nTPM)
- ST3GAL3: (tissue enhanced, 77.3 nTPM)
- PKNOX2: (tissue enhanced, 33.9 nTPM)
- CLIC5 (CLIC family member 5): (tissue enhanced, 91.9 nTPM)
- ADPRHL1: (group enriched, 213.8 nTPM)
- SH3BGR: (group enriched, 573.1 nTPM)
- TUBA4A: (tissue enhanced, 249.0 nTPM)
- OGDH: (tissue enhanced, 349.9 nTPM)
- VDAC3: (group enriched, 879.9 nTPM)
- IP6K3: (group enriched, 77.8 nTPM)
- ADSL: (group enriched, 226.5 nTPM)
- ACTN2: (group enriched, 1195.2 nTPM)
- GOT2 (glutamic-oxaloacetic transaminase 2): (group enriched, 678.6 nTPM)
- ENO3: (group enriched, 10054.3 nTPM)
- FHL3: (group enriched, 752.0 nTPM)
- RRAGD: (tissue enhanced, 56.3 nTPM)
- RTN2: (group enriched, 194.0 nTPM)
- OPTN: (group enriched, 368.6 nTPM)
- CRYAB: (tissue enhanced, 8772.8 nTPM)
- IDH3A: (tissue enhanced, 92.7 nTPM)
- PLCL1: (tissue enhanced, 38.1 nTPM)
- YIPF7: (group enriched, 20.0 nTPM)
- CHCHD3: (tissue enhanced, 227.3 nTPM)
- PTPN3: (tissue enhanced, 43.8 nTPM)
- CA14: (tissue enhanced, 44.3 nTPM)
- DNAJB5 (DnaJ heat shock protein family (Hsp40) member B5): (tissue enhanced, 203.7 nTPM)
- GPT2: (tissue enhanced, 172.2 nTPM)
- WSB2: (tissue enhanced, 152.7 nTPM)
- MRLN: (tissue enhanced, 137.2 nTPM)
- GADL1: (group enriched, 10.8 nTPM)
- COX10: (tissue enhanced, 41.4 nTPM)
- SGCD: (tissue enhanced, 31.1 nTPM)
- TCAP: (group enriched, 5443.8 nTPM)
- SGCA: (group enriched, 202.7 nTPM)
- CDIN1 (CDAN1 interacting nuclease 1): (group enriched, 32.2 nTPM)
- LMO1: (tissue enhanced, 11.6 nTPM)
- P2RX6: (tissue enhanced, 11.1 nTPM)
- NT5C1A: (group enriched, 29.1 nTPM)
- AK1: (tissue enhanced, 730.8 nTPM)
- DLD: (tissue enhanced, 228.7 nTPM)
- GYG1: (tissue enhanced, 333.9 nTPM)
- DNASE1L1: (tissue enhanced, 88.4 nTPM)
- LRRC2: (group enriched, 88.2 nTPM)
- OBSCN: (group enriched, 105.3 nTPM)
- EIF1AY: (tissue enhanced, 122.8 nTPM)
- SCN1B: (tissue enhanced, 212.7 nTPM)
- STYXL2: (group enriched, 50.5 nTPM)
- NNT: (tissue enhanced, 358.8 nTPM)
- GAMT: (tissue enhanced, 435.1 nTPM)
- CALML6: (group enriched, 102.3 nTPM)
- MYH2: (group enriched, 5736.0 nTPM)
- CKMT2: (group enriched, 2166.2 nTPM)
- PACSIN3 (protein kinase C and casein kinase substrate in neurons 3): (group enriched, 260.7 nTPM)
- CUTC: (group enriched, 190.9 nTPM)
- NDUFB9: (tissue enhanced, 1386.4 nTPM)
- SPEGNB (SPEG neighbor): (tissue enhanced, 2.1 nTPM)
- SIRT2: (group enriched, 203.7 nTPM)
- GYS1: (group enriched, 188.4 nTPM)
- TNNI1: (group enriched, 2947.8 nTPM)
- PDLIM3: (group enriched, 958.8 nTPM)
- SIX4: (group enriched, 14.6 nTPM)
- ASB11 (ankyrin repeat and SOCS box containing 11): (group enriched, 57.4 nTPM)
- P2RY2: (tissue enhanced, 29.1 nTPM)
- TMEM182: (group enriched, 119.3 nTPM)
- HSPB2: (tissue enhanced, 295.9 nTPM)
- MRPL15: (tissue enhanced, 260.4 nTPM)
- LRRC39: (tissue enhanced, 161.4 nTPM)
- PKIA: (group enriched, 889.8 nTPM)
- MT-ND4L: (tissue enhanced, 96029.4 nTPM)
- XIRP2: (tissue enhanced, 458.6 nTPM)
- SLC36A2: (group enriched, 27.9 nTPM)
- UQCRC2: (tissue enhanced, 871.3 nTPM)
- SH2D1B: (tissue enhanced, 6.1 nTPM)
- PPP1R3A: (group enriched, 97.2 nTPM)
- SLC25A33: (tissue enhanced, 25.7 nTPM)
- SEMA6C: (tissue enhanced, 85.2 nTPM)
- MYOT: (group enriched, 1904.0 nTPM)
- SLC8A3: (group enriched, 8.7 nTPM)
- GPD1L: (tissue enhanced, 236.5 nTPM)
- PKM: (tissue enhanced, 2492.1 nTPM)
- ABRA: (tissue enhanced, 59.6 nTPM)
- MLIP: (group enriched, 139.5 nTPM)
- TOMM40L: (tissue enhanced, 47.9 nTPM)
- COXFA4: (tissue enhanced, 609.4 nTPM)
- CACNA2D3: (tissue enhanced, 10.0 nTPM)
- HSDL2: (tissue enhanced, 169.3 nTPM)
- CAMK2B: (group enriched, 57.4 nTPM)
- FABP3: (group enriched, 1347.3 nTPM)
- PRKCQ (protein kinase C theta): (group enriched, 104.8 nTPM)
- TCF15: (tissue enhanced, 14.1 nTPM)
- ALPK3: (tissue enhanced, 55.2 nTPM)
- YBX3: (group enriched, 1528.5 nTPM)
- TRIM72: (group enriched, 40.2 nTPM)
- FABP7 (fatty acid binding protein 7): (tissue enhanced, 186.2 nTPM)
- ANKRD23: (group enriched, 418.8 nTPM)
- MAMSTR: (group enriched, 21.1 nTPM)
- KCNJ11: (tissue enhanced, 40.3 nTPM)
- FKBP5: (tissue enhanced, 864.2 nTPM)
- IMMT: (tissue enhanced, 270.0 nTPM)
- GPSM2: (tissue enhanced, 50.8 nTPM)
- FBP2: (group enriched, 359.7 nTPM)
- FBXO40: (group enriched, 93.8 nTPM)
- RHOQ: (tissue enhanced, 169.4 nTPM)
- TMEM233: (tissue enhanced, 19.8 nTPM)
- NDUFC1: (group enriched, 148.5 nTPM)
- LDB3: (group enriched, 1686.1 nTPM)
- TPM3: (group enriched, 5701.1 nTPM)
- COQ9: (tissue enhanced, 225.2 nTPM)
- EXTL1: (group enriched, 27.8 nTPM)
- LPIN1: (tissue enhanced, 128.3 nTPM)
- SLN: (group enriched, 3171.0 nTPM)
- EPM2A: (tissue enhanced, 74.2 nTPM)
- PDE4C: (tissue enhanced, 23.0 nTPM)
- CASQ1: (group enriched, 1767.3 nTPM)
- SSPN: (tissue enhanced, 73.7 nTPM)
- NDUFA5: (tissue enhanced, 376.8 nTPM)
- DCUN1D2 (defective in cullin neddylation 1 domain containing 2): (tissue enhanced, 64.4 nTPM)
- MEF2C: (tissue enhanced, 231.4 nTPM)
- ASB15: (tissue enhanced, 78.5 nTPM)
- MAP3K7CL: (tissue enhanced, 42.6 nTPM)
- TLL2: (tissue enhanced, 1.8 nTPM)
- SYPL2: (group enriched, 163.6 nTPM)
- NDUFB3 (NADH:ubiquinone oxidoreductase subunit B3): (tissue enhanced, 676.6 nTPM)
- UGP2: (tissue enhanced, 706.3 nTPM)
- MYPN: (tissue enhanced, 171.2 nTPM)
- KIF1B: (tissue enhanced, 141.5 nTPM)
- ATP5F1B: (tissue enhanced, 2993.0 nTPM)
- APOBEC2 (apolipoprotein B mRNA editing enzyme catalytic subunit 2): (tissue enhanced, 268.9 nTPM)
- MLYCD: (tissue enhanced, 20.2 nTPM)
- LYRM7: (tissue enhanced, 31.5 nTPM)
- HADHB: (tissue enhanced, 1024.2 nTPM)
- KCNQ5: (group enriched, 11.0 nTPM)
- NOS1: (group enriched, 53.5 nTPM)
- CAVIN4: (group enriched, 86.3 nTPM)
- KLHL33: (group enriched, 18.8 nTPM)
- HHATL: (group enriched, 144.0 nTPM)
- MAP3K20: (tissue enhanced, 261.1 nTPM)
- TNNC1 (troponin C1, slow skeletal and cardiac type): (group enriched, 11563.6 nTPM)
- EGLN1 (egl-9 family hypoxia inducible factor 1): (group enriched, 143.2 nTPM)
- MYH8: (group enriched, 9.4 nTPM)
- CPT1B: (group enriched, 212.9 nTPM)
- CACNA1S: (group enriched, 180.4 nTPM)
- PITX2: (tissue enhanced, 26.2 nTPM)
- CCDC28B: (group enriched, 69.8 nTPM)
- HIF1AN: (tissue enhanced, 38.1 nTPM)
- GRIP2 (glutamate receptor interacting protein 2): (group enriched, 11.6 nTPM)
- GRB14: (tissue enhanced, 43.3 nTPM)
- ALPK2: (tissue enhanced, 31.0 nTPM)
- MYF6: (group enriched, 193.8 nTPM)
- CACNB1: (group enriched, 206.3 nTPM)
- UNC45B: (group enriched, 141.9 nTPM)
- PDE4DIP: (group enriched, 1153.3 nTPM)
- RBFOX1: (tissue enhanced, 41.2 nTPM)
- CACNG1: (group enriched, 113.6 nTPM)
- NRAP: (group enriched, 1069.5 nTPM)
- SCN4A: (group enriched, 50.4 nTPM)
- ATP1B4: (group enriched, 20.1 nTPM)
- ATP5MC1: (tissue enhanced, 1208.5 nTPM)
- SYNPO: (group enriched, 468.9 nTPM)
- SDHB: (tissue enhanced, 542.0 nTPM)
- USP13: (group enriched, 101.6 nTPM)
- ZNF556: (tissue enhanced, 3.2 nTPM)
- POPDC1: (tissue enhanced, 27.3 nTPM)
- PPTC7: (tissue enhanced, 130.9 nTPM)
- DUSP26: (tissue enhanced, 190.8 nTPM)
- SRPK3: (tissue enhanced, 71.6 nTPM)
- SLC25A4: (group enriched, 323.8 nTPM)
- ETFA: (tissue enhanced, 244.5 nTPM)
- PERM1: (group enriched, 126.9 nTPM)
- KPNA3: (tissue enhanced, 88.0 nTPM)
- PPP1R3C: (tissue enhanced, 419.1 nTPM)
- CHRNB1: (tissue enhanced, 53.8 nTPM)
- KY: (tissue enhanced, 25.9 nTPM)
- PGM1: (group enriched, 735.9 nTPM)
- SMTNL2: (group enriched, 127.1 nTPM)
- ABLIM2: (group enriched, 68.6 nTPM)
- MYOG: (group enriched, 43.5 nTPM)
- KLHL40: (group enriched, 151.4 nTPM)
- S100A1 (S100 calcium binding protein A1): (group enriched, 4577.6 nTPM)
- ASB8: (tissue enhanced, 172.5 nTPM)
- TMOD1: (tissue enhanced, 238.8 nTPM)
- PRKAA2: (tissue enhanced, 34.0 nTPM)
- NDUFB10: (group enriched, 945.6 nTPM)
- COX6B1: (tissue enhanced, 2287.9 nTPM)
- FILIP1: (tissue enhanced, 45.6 nTPM)
- ATP1A2: (group enriched, 446.6 nTPM)
- MYL3 (myosin light chain 3): (tissue enhanced, 1935.7 nTPM)
- AMPD1: (group enriched, 202.3 nTPM)
- NMRK2: (group enriched, 669.1 nTPM)
- ENSG00000267318: (tissue enhanced, 21.4 nTPM)
- COX6A2: (group enriched, 1952.3 nTPM)
- C10orf71: (group enriched, 76.5 nTPM)
- CYCS: (tissue enhanced, 746.5 nTPM)
- NXPE3: (tissue enhanced, 47.6 nTPM)
- TTN: (tissue enhanced, 345.1 nTPM)
- MYL6B: (tissue enhanced, 611.1 nTPM)
- VDAC1: (tissue enhanced, 758.2 nTPM)
- CS: (tissue enhanced, 561.0 nTPM)
- B3GALT1: (tissue enhanced, 14.8 nTPM)
- MYOC (myocilin): (tissue enhanced, 103.4 nTPM)
- DHRS7C: (group enriched, 342.6 nTPM)
- SCN4B: (tissue enhanced, 53.0 nTPM)
- TNNI2: (group enriched, 2445.9 nTPM)
- ATP5MC3: (tissue enhanced, 1014.6 nTPM)
- NDRG2: (tissue enhanced, 1485.5 nTPM)
- ITGB6: (tissue enhanced, 60.3 nTPM)
- MYL12A: (group enriched, 1943.8 nTPM)
- PPARA: (tissue enhanced, 39.7 nTPM)
- PARVB: (tissue enhanced, 159.4 nTPM)
- RBM24: (group enriched, 98.7 nTPM)
- RPL3L: (tissue enhanced, 394.7 nTPM)
- UBR3: (tissue enhanced, 81.3 nTPM)
- SNTA1: (tissue enhanced, 306.2 nTPM)
- RAPSN: (group enriched, 31.0 nTPM)
- AC007325.4: (group enriched, 125.6 nTPM)
- GAPDH: (group enriched, 17635.1 nTPM)
- MYH7: (group enriched, 5024.6 nTPM)
- ENSG00000249967: (tissue enhanced, 1.5 nTPM)
- TNNT3: (group enriched, 4206.7 nTPM)
- PHTF2: (tissue enhanced, 50.7 nTPM)
- CDNF: (tissue enhanced, 19.0 nTPM)
- UBAC1: (tissue enhanced, 159.7 nTPM)
- POPDC3: (group enriched, 27.6 nTPM)
- WDR62: (tissue enhanced, 58.9 nTPM)
- PRKN: (tissue enhanced, 14.8 nTPM)
- ASB12: (group enriched, 48.7 nTPM)
- CSRP3: (tissue enhanced, 540.3 nTPM)
- RPP14: (tissue enhanced, 36.4 nTPM)
- SLCO5A1: (tissue enhanced, 10.4 nTPM)
- TUBA8: (tissue enhanced, 144.4 nTPM)
- MYO18A: (tissue enhanced, 115.5 nTPM)
- NDUFA10: (tissue enhanced, 309.9 nTPM)
- MDH1 (malate dehydrogenase 1): (tissue enhanced, 1722.1 nTPM)
- VIT: (tissue enhanced, 38.4 nTPM)
- PDE7A: (tissue enhanced, 70.9 nTPM)
- KCNS3: (tissue enhanced, 42.5 nTPM)
- ATP5PF: (tissue enhanced, 1487.1 nTPM)
- SYNPO2L: (group enriched, 81.5 nTPM)
- ART3: (group enriched, 70.8 nTPM)
- TRIM54: (group enriched, 165.5 nTPM)
- NDUFS2 (NADH:ubiquinone oxidoreductase core subunit S2): (tissue enhanced, 591.6 nTPM)
- FGF6: (group enriched, 8.9 nTPM)
- NIPSNAP3B: (tissue enhanced, 18.2 nTPM)
- TMEM52: (group enriched, 193.9 nTPM)
- COQ3 (coenzyme Q3, methyltransferase): (tissue enhanced, 47.7 nTPM)
- MYBPH: (tissue enhanced, 18.2 nTPM)
- PGAM2: (group enriched, 1636.7 nTPM)
- TMEM38A: (tissue enhanced, 242.4 nTPM)
- PHKA1: (group enriched, 83.3 nTPM)
- MYH15: (tissue enhanced, 1.9 nTPM)
- CACNG6: (group enriched, 28.0 nTPM)
- ZYG11B: (tissue enhanced, 57.8 nTPM)
- PRKAB2: (tissue enhanced, 97.0 nTPM)
- IDH2: (group enriched, 1504.2 nTPM)
- DEPTOR: (tissue enhanced, 114.2 nTPM)
- PDK2: (tissue enhanced, 265.8 nTPM)
- RASA4: (group enriched, 76.1 nTPM)
- AKAP6: (tissue enhanced, 47.4 nTPM)
- MYF5: (group enriched, 8.3 nTPM)
- SRL: (group enriched, 357.1 nTPM)
- HSPB6 (heat shock protein family B (small) member 6): (tissue enhanced, 1642.4 nTPM)
- ASB14: (group enriched, 16.8 nTPM)
- ALDOA: (group enriched, 8554.2 nTPM)
- DDIT4L: (group enriched, 99.8 nTPM)
- CAND2 (cullin associated and neddylation dissociated 2 (putative)): (tissue enhanced, 33.7 nTPM)
- KCNE5: (tissue enhanced, 4.5 nTPM)
- SLC25A30: (tissue enhanced, 59.1 nTPM)
- ADCY2: (group enriched, 28.8 nTPM)
- ANKRD2: (group enriched, 769.1 nTPM)
- FSD2: (group enriched, 41.4 nTPM)
- SLC25A11: (group enriched, 419.8 nTPM)
- CTNNA3 (catenin alpha 3): (tissue enhanced, 14.0 nTPM)
- MT-CO1: (tissue enhanced, 172333.2 nTPM)
- COQ2: (tissue enhanced, 35.0 nTPM)
- OSBPL6: (tissue enhanced, 19.0 nTPM)
- FXR1: (group enriched, 425.1 nTPM)
- PYGM: (group enriched, 3356.6 nTPM)
- ADHFE1: (tissue enhanced, 29.3 nTPM)
- AMER1: (tissue enhanced, 14.3 nTPM)
- CAV3: (group enriched, 68.1 nTPM)
- AMOT: (tissue enhanced, 51.2 nTPM)
- MFN2: (tissue enhanced, 315.0 nTPM)
- CMYA5: (group enriched, 747.0 nTPM)
- PDHX: (tissue enhanced, 116.9 nTPM)
- FAM240C: (tissue enriched, 209.9 nTPM)
- PPP2R3A: (group enriched, 110.0 nTPM)
- UQCRFS1 (ubiquinol-cytochrome c reductase, Rieske iron-sulfur polypeptide 1): (tissue enhanced, 267.1 nTPM)
- PKD1L1: (tissue enhanced, 2.4 nTPM)
- DOK5: (tissue enhanced, 22.7 nTPM)
- NEDD4: (tissue enhanced, 54.3 nTPM)
- ATP5PO (ATP synthase peripheral stalk subunit OSCP): (tissue enhanced, 1494.1 nTPM)
- SMCO1 (single-pass membrane protein with coiled-coil domains 1): (group enriched, 99.9 nTPM)
- MYL11: (group enriched, 5522.8 nTPM)
- PDHA1 (pyruvate dehydrogenase E1 subunit alpha 1): (tissue enhanced, 419.9 nTPM)
- SGCG: (group enriched, 134.5 nTPM)
- NEXN: (tissue enhanced, 512.6 nTPM)
- IGDCC4: (tissue enhanced, 13.1 nTPM)
- LRRC30: (group enriched, 4.0 nTPM)
- ANO5: (group enriched, 46.5 nTPM)
- BIN1: (group enriched, 751.1 nTPM)
- CRAT: (tissue enhanced, 188.1 nTPM)
- CDH20: (tissue enhanced, 22.4 nTPM)
- EGFLAM: (tissue enhanced, 113.3 nTPM)
- LRRC38: (group enriched, 13.7 nTPM)
- MYLK4: (group enriched, 66.6 nTPM)
- HSPB7: (tissue enhanced, 1148.4 nTPM)
- FLNC: (tissue enhanced, 413.4 nTPM)
- LIMCH1: (tissue enhanced, 258.9 nTPM)
- PEBP4: (tissue enhanced, 542.1 nTPM)
- ANK1 (ankyrin 1): (group enriched, 592.2 nTPM)
- KLHL41: (group enriched, 3245.2 nTPM)
- ART1: (group enriched, 34.3 nTPM)
- LRRC20: (group enriched, 116.7 nTPM)
- RAD23A: (group enriched, 418.3 nTPM)
- ACYP2: (tissue enhanced, 148.7 nTPM)
- CFL2 (cofilin 2): (group enriched, 640.8 nTPM)
- COQ10A: (group enriched, 361.4 nTPM)
- MYOZ1: (group enriched, 3089.0 nTPM)
- CLCN4: (tissue enhanced, 32.0 nTPM)
- DNAJA4 (DnaJ heat shock protein family (Hsp40) member A4): (tissue enhanced, 135.1 nTPM)
- GMPR: (tissue enhanced, 191.3 nTPM)
- ATP2A2: (group enriched, 2586.2 nTPM)
- FHL1: (group enriched, 9124.0 nTPM)
- CACNA2D1: (tissue enhanced, 70.5 nTPM)
- DUSP13B: (tissue enhanced, 104.0 nTPM)
- SLC19A2 (solute carrier family 19 member 2): (tissue enhanced, 79.4 nTPM)
- SLC25A12: (tissue enhanced, 47.7 nTPM)
- STRIT1: (group enriched, 652.3 nTPM)
- TMEM143: (tissue enhanced, 57.1 nTPM)
- SYNPO2: (tissue enhanced, 460.9 nTPM)
- TRIM55: (group enriched, 31.4 nTPM)
- PTPN20: (tissue enhanced, 13.8 nTPM)
- BOLA3: (tissue enhanced, 162.0 nTPM)
- MIMS1: (tissue enhanced, 30.9 nTPM)
- SLC41A1: (tissue enhanced, 71.0 nTPM)
- PADI2: (tissue enhanced, 459.8 nTPM)
- ETFDH: (tissue enhanced, 162.8 nTPM)
- NDUFS1: (tissue enhanced, 210.3 nTPM)
- EYA4: (tissue enhanced, 18.7 nTPM)
- TARS3: (tissue enhanced, 34.1 nTPM)
- FRMD3: (tissue enhanced, 69.7 nTPM)
- GOT1: (tissue enhanced, 944.6 nTPM)
- UBE2QL1 (ubiquitin conjugating enzyme E2 QL1): (group enriched, 13.0 nTPM)
- PDHB: (tissue enhanced, 279.4 nTPM)
- CAPN3: (tissue enhanced, 352.2 nTPM)
- PHKG1: (group enriched, 165.8 nTPM)
- PFKFB1: (group enriched, 38.0 nTPM)
- PTGES3L: (tissue enhanced, 88.6 nTPM)
- MYBPC1: (group enriched, 4864.3 nTPM)
- SMYD1 (SET and MYND domain containing 1): (group enriched, 281.3 nTPM)
- BEST3: (group enriched, 52.0 nTPM)
- FNDC5: (group enriched, 446.2 nTPM)
- CAP2: (tissue enhanced, 291.8 nTPM)
- CEP85: (tissue enhanced, 61.6 nTPM)
- KIF1C: (tissue enhanced, 363.3 nTPM)
- SIX1: (tissue enhanced, 43.2 nTPM)
- MYOZ3 (myozenin 3): (group enriched, 185.2 nTPM)
- BTBD1: (tissue enhanced, 215.5 nTPM)
- JPH1: (group enriched, 99.1 nTPM)
- STAC3: (group enriched, 1091.4 nTPM)
- AGBL1: (group enriched, 21.6 nTPM)
- MB: (group enriched, 27139.2 nTPM)
- DTNA: (group enriched, 197.5 nTPM)
- PRR16: (tissue enhanced, 28.3 nTPM)
- TMEM178B (transmembrane protein 178B): (tissue enhanced, 11.2 nTPM)
- SUCLA2: (tissue enhanced, 253.9 nTPM)
- ATPAF1: (tissue enhanced, 295.7 nTPM)
- COBL: (tissue enhanced, 100.7 nTPM)
- C19orf12: (tissue enhanced, 98.1 nTPM)
- HSPB3: (group enriched, 204.1 nTPM)
- MAPK12: (group enriched, 112.9 nTPM)
- KLHL38: (tissue enhanced, 66.4 nTPM)
- ENSG00000255639: (tissue enhanced, 17.3 nTPM)
- CYC1: (tissue enhanced, 676.8 nTPM)
- DLAT: (tissue enhanced, 83.5 nTPM)
- TNNT1: (group enriched, 12476.3 nTPM)
- SMTNL1: (group enriched, 174.6 nTPM)
- TBX15: (tissue enhanced, 107.3 nTPM)
- TBX1: (group enriched, 62.3 nTPM)
- TMEM38B: (tissue enhanced, 58.0 nTPM)
- NIPSNAP2: (group enriched, 732.5 nTPM)
- UTP11: (group enriched, 79.8 nTPM)
- TPM2: (tissue enhanced, 15656.5 nTPM)
- ATP5F1A: (tissue enhanced, 1644.4 nTPM)
- LMOD2: (group enriched, 741.3 nTPM)
- TRAK1: (tissue enhanced, 189.2 nTPM)
- HDAC4: (tissue enhanced, 24.9 nTPM)
- ENSG00000256500: (tissue enhanced, 15.3 nTPM)
- PPP1R1A: (tissue enhanced, 253.3 nTPM)
- TMOD4: (group enriched, 498.5 nTPM)
- ATP5F1C: (tissue enhanced, 834.5 nTPM)
- PLPP7: (group enriched, 69.5 nTPM)
- PHYH: (tissue enhanced, 385.4 nTPM)
- PDK4: (tissue enhanced, 1137.3 nTPM)
- PFKM: (group enriched, 1300.4 nTPM)
- MPC1 (mitochondrial pyruvate carrier 1): (tissue enhanced, 521.3 nTPM)
- DMPK (DM1 protein kinase): (tissue enhanced, 138.8 nTPM)
- PITX3: (tissue enhanced, 5.6 nTPM)
- MDH2: (tissue enhanced, 562.4 nTPM)
- SBK3: (tissue enhanced, 14.1 nTPM)
- MYBPC2: (group enriched, 1120.1 nTPM)
- DCAF6 (DDB1 and CUL4 associated factor 6): (group enriched, 429.2 nTPM)
- FRZB: (group enriched, 108.6 nTPM)
- NKAIN1: (group enriched, 11.1 nTPM)
- SELENOW: (tissue enhanced, 1841.7 nTPM)
- ZNF106: (group enriched, 435.1 nTPM)
- RNF123: (tissue enhanced, 104.4 nTPM)
- TPI1 (triosephosphate isomerase 1): (tissue enhanced, 1873.5 nTPM)
- ASB5: (group enriched, 62.7 nTPM)
- SVIL: (tissue enhanced, 518.7 nTPM)
- DGLUCY: (tissue enhanced, 152.7 nTPM)
- KPNA4: (group enriched, 56.0 nTPM)
- UBE2D1: (tissue enhanced, 61.1 nTPM)
- RYR1: (group enriched, 322.3 nTPM)
- PDLIM5: (group enriched, 538.0 nTPM)
- PCBD2: (tissue enhanced, 40.0 nTPM)
- QKI: (tissue enhanced, 207.3 nTPM)
- ACADM: (tissue enhanced, 445.9 nTPM)
- MYL1: (group enriched, 14550.6 nTPM)
- NFE2L1: (tissue enhanced, 800.7 nTPM)
- PTGFR: (tissue enhanced, 18.8 nTPM)
- SLC25A34: (group enriched, 43.5 nTPM)
- RPUSD4: (tissue enhanced, 70.1 nTPM)
- PAX7: (group enriched, 4.1 nTPM)
- FUNDC2: (tissue enhanced, 18.2 nTPM)
- PINK1: (tissue enhanced, 366.6 nTPM)
- PTGES3L-AARSD1: (tissue enhanced, 9.9 nTPM)
- C19orf47: (group enriched, 128.4 nTPM)
- HRC: (group enriched, 228.2 nTPM)
- ENSG00000282278: (tissue enhanced, 2.8 nTPM)
- SPTB (spectrin beta, erythrocytic): (tissue enhanced, 65.2 nTPM)
- MYOZ2: (tissue enhanced, 162.0 nTPM)
- MAPKAPK3: (tissue enhanced, 265.2 nTPM)
- PRR32 (proline rich 32): (tissue enriched, 20.8 nTPM)
- MYLK3 (myosin light chain kinase 3): (group enriched, 67.7 nTPM)
- KCNJ12: (group enriched, 24.1 nTPM)
- SYNC: (tissue enhanced, 68.5 nTPM)
- TRDN: (tissue enhanced, 951.2 nTPM)
- NEK10: (tissue enhanced, 13.7 nTPM)
- COX7A1: (group enriched, 4622.3 nTPM)
- ATP5PB: (tissue enhanced, 122.9 nTPM)
- TNNC2: (group enriched, 7540.4 nTPM)
- OSBPL11: (tissue enhanced, 74.8 nTPM)
- COQ8A: (group enriched, 452.9 nTPM)

Gene class: Elevated expression in tongue (tissue)
